Organism: Homo sapiens
Source: Enrichr library Rummagene signatures
Set type: gene sets mined from supplementary tables of open-access papers
Resource: https://rummagene.com/

Labelled down (14):
ABCB1, COL14A1, COL6A2, COL6A3, CYP1A1, F13A1, FMO1, FTL, G3BP2, GJA1, LAMA5, LGALS3, OGN, SBSPON

Gene list: PMC8167176-41598 2021 90676 MOESM6 ESM.xlsx-Down list-Gene Name
Study: PMC8167176
